Organism: Homo sapiens
Source: Rat Genome Database disease ontology annotations
Evidence codes: IAGP association of genotype and phenotype

Genes annotated directly (1):
- CEACAM16 (CEA cell adhesion molecule 16, tectorial membrane component): IAGP from OMIM

Disease: autosomal dominant nonsyndromic deafness 4B
An autosomal dominant nonsyndromic deafness that has material basis in mutation in the CEACAM16 gene on chromosome 19q13.
Identifier: DOID:0110574
Synonyms: autosomal dominant deafness 4B; autosomal dominant nonsyndromic hearing loss 4B; DFNA4B
Parent terms: is a autosomal dominant nonsyndromic deafness
